Disease: congenital dyserythropoietic anemia type II
Species: Homo sapiens
Database: Alliance of Genome Resources disease annotations
Description: A congenital dyserythropoietic anemia characterized by mild to severe anemia, bi- and multinucleated erythroblasts in bone marrow, jaundice and splenomegaly and may lead to liver iron overload and gallstones that has material basis in homozygous or compound heterozygous mutation in the SEC23B gene on chromosome 20p11.23.
Identifier: DOID:0111401
Synonyms: CDA II; CDAN2; CDA type 2; CDA type II; congenital dyserythropoietic anaemia type 2; congenital dyserythropoietic anaemia type II
Parent terms: is a autosomal recessive disease; is a congenital dyserythropoietic anemia
Evidence codes: IAGP association of genotype and phenotype; IEA electronic annotation

Associated genes (2):
- SEC23B (SEC23 homolog B, COPII component): implicated, IAGP | implicated via orthology, IEA based on SEC23 (Sce)
- SEC23A (SEC23 homolog A, COPII component): implicated via orthology, IEA based on SEC23 (Sce)
